ZFP62
Homo sapiens, miEAA, miRTarBase mature

microRNAs (38):
hsa-let-7e-5p, hsa-miR-126-5p, hsa-miR-137-3p, hsa-miR-214-5p, hsa-miR-25-3p, hsa-miR-3189-5p, hsa-miR-32-5p, hsa-miR-3612, hsa-miR-363-3p, hsa-miR-3664-5p, hsa-miR-367-3p, hsa-miR-4325, hsa-miR-4443, hsa-miR-4714-5p, hsa-miR-4790-3p, hsa-miR-4795-3p, hsa-miR-500a-3p, hsa-miR-507, hsa-miR-5087, hsa-miR-514a-5p, hsa-miR-516b-5p, hsa-miR-518c-5p, hsa-miR-557, hsa-miR-5583-3p, hsa-miR-5690,
hsa-miR-605-5p, hsa-miR-650, hsa-miR-6505-5p, hsa-miR-6514-3p, hsa-miR-656-3p, hsa-miR-665, hsa-miR-6722-5p, hsa-miR-6811-3p, hsa-miR-7703, hsa-miR-7977, hsa-miR-874-5p, hsa-miR-92a-3p, hsa-miR-92b-3p
